Organism: Homo sapiens
Source: Harmonizome dataset CCLE Cell Line Gene Mutation Profiles
Set type: cell line
Association: gene-cell line associations by mutation of gene in cell line
Measurement: gene mutation by hybrid capture sequencing

Genes (73):
AAK1, ADAM17, ADAM28, ADCK1, ADGRG4, AFF4, AKAP12, AKAP6, AKAP9, BCR, BMP4, CACNB2, CARS1, CCR5, CDK11B, CEP43, CHD9, CLTCL1, COQ8A, CREB3L2, CTBP2, CYFIP1, DYRK1A, EPHA6, EPHB4,
ETV1, FGFR3, FLI1, FN1, FNTA, GRIA3, GUCY2C, HGF, HIF1A, HIPK1, HNF1A, IGF1R, ILK, ITPR2, KLK7, LPP, LRGUK, MAML3, MAP3K1, MAP3K14, MYH11, NCAM1, NCOA3, NEK3, NFATC1,
NR1H2, NSD2, PAX3, PDE4DIP, PGR, PHF3, PNCK, PRKD3, PRKDC, RAP1GDS1, RASGRF1, RECQL4, RPS6KB2, STK31, TP53, TP63, TPO, TRPS1, TSHR, USP6, VEGFC, VPS13B, XPO4

Gene list: SW579
disease: squamous cell carcinoma (Cell Line Ontology, CLO_0009220)
